# hesperidin

Organism: Homo sapiens
Source: DSigDB
Evidence: PubChem bioassay activity

Targets (4):
- BAZ2B (bromodomain adjacent to zinc finger domain 2B): Potency 50.1187 uM
- CACNA1B (calcium voltage-gated channel subunit alpha1 B): IC50 9.5 uM
- CTDSP1 (CTD small phosphatase 1): IC50 20.733 uM
- GRK2 (G protein-coupled receptor kinase 2)
